Organism: Danio rerio
Source: Alliance of Genome Resources disease annotations
Evidence codes: IEA electronic annotation

Associated genes (81):
- klhl5 (kelch like family member 5): implicated via orthology, IEA based on KLHL5 (Hsa)
- oprm1 (opioid receptor, mu 1): marker via orthology, IEA based on OPRM1 (Hsa)
- mapk3 (mitogen-activated protein kinase 3): implicated via orthology, IEA based on Mapk3 (Rno)
- cxcl8b.3 (C-X-C motif chemokine ligand 8b, tandem duplicate 3): marker via orthology, IEA based on PPBP (Hsa)
- gstp1.2 (glutathione S-transferase pi 1.2): implicated via orthology, IEA based on GSTP1 (Hsa)
- htr3a (5-hydroxytryptamine receptor 3A): implicated via orthology, IEA based on HTR3A (Hsa)
- camk4 (calcium/calmodulin dependent protein kinase IV): implicated via orthology, IEA based on CAMK4 (Hsa)
- tph2 (tryptophan hydroxylase 2 (tryptophan 5-monooxygenase)): implicated via orthology, IEA based on TPH2 (Hsa)
- smad3a (SMAD family member 3a): implicated via orthology, IEA based on Smad3 (Rno)
- grin2ba (glutamate ionotropic receptor NMDA type subunit 2B a): marker via orthology, IEA based on Grin2b (Rno)
- ntrk2a (neurotrophic tyrosine kinase, receptor, type 2a): implicated via orthology, IEA based on Ntrk2 (Rno)
- egr1 (early growth response 1): marker via orthology, IEA based on Egr1 (Rno)
- avp (arginine vasopressin): marker via orthology, IEA based on Avp (Rno)
- napepld (N-acyl phosphatidylethanolamine phospholipase D): marker via orthology, IEA based on Napepld (Rno)
- homer1b (homer scaffold protein 1b): implicated via orthology, IEA based on HOMER1 (Hsa)
- si:dkey-237h12.3 (si:dkey-237h12.3): implicated via orthology, IEA based on TENM3 (Hsa)
- ccser1 (coiled-coil serine rich protein 1): implicated via orthology, IEA based on CCSER1 (Hsa)
- drd2b (dopamine receptor D2b): implicated via orthology, IEA based on DRD2 (Hsa), Drd2 (Rno); IEA based on DRD2 (Hsa)
- htr2ab (5-hydroxytryptamine receptor 2Ab): implicated via orthology, IEA based on HTR2A (Hsa), Htr2a (Rno)
- gstp1.1 (glutathione S-transferase pi 1.1): implicated via orthology, IEA based on GSTP1 (Hsa)
- manea (mannosidase, endo-alpha): implicated via orthology, IEA based on MANEA (Hsa)
- oprd1a (opioid receptor, delta 1a): implicated via orthology, IEA based on OPRD1 (Hsa)
- gria1b (glutamate ionotropic receptor AMPA type subunit 1b): marker via orthology, IEA based on Gria1 (Rno) | implicated via orthology, IEA based on Gria1 (Rno)
- faah (fatty acid amide hydrolase): marker via orthology, IEA based on Faah (Rno)
- ngfa (nerve growth factor a (beta polypeptide)): marker via orthology, IEA based on NGF (Hsa)
- gabbr1a (gamma-aminobutyric acid type B receptor subunit 1a): implicated via orthology, IEA based on GABBR1 (Hsa)
- oprk1 (opioid receptor, kappa 1): implicated via orthology, IEA based on OPRK1 (Hsa)
- prl (prolactin): marker via orthology, IEA based on PRL (Hsa)
- mapk1 (mitogen-activated protein kinase 1): implicated via orthology, IEA based on Mapk1 (Rno)
- npy2rl (neuropeptide Y receptor Y2, like): implicated via orthology, IEA based on NPY2R (Hsa)
- creb1b (cAMP responsive element binding protein 1b): implicated via orthology, IEA based on CREB1 (Hsa), Creb1 (Rno); IEA based on Creb1 (Rno) | marker via orthology, IEA based on Creb1 (Rno)
- pdyn (prodynorphin): implicated via orthology, IEA based on PDYN (Hsa)
- acvr2aa (activin A receptor type 2Aa): implicated via orthology, IEA based on Acvr2a (Rno)
- ngfb (nerve growth factor b (beta polypeptide)): marker via orthology, IEA based on NGF (Hsa)
- grm5b (glutamate metabotropic receptor 5b): implicated via orthology, IEA based on GRM5 (Hsa); IEA based on Grm5 (Rno)
- comta (catechol-O-methyltransferase a): implicated via orthology, IEA based on COMT (Hsa)
- grin2bb (glutamate ionotropic receptor NMDA type subunit 2B b): marker via orthology, IEA based on Grin2b (Rno)
- grm5a (glutamate metabotropic receptor 5a): implicated via orthology, IEA based on GRM5 (Hsa); IEA based on Grm5 (Rno)
- gria2a (glutamate ionotropic receptor AMPA type subunit 2a): implicated via orthology, IEA based on Gria2 (Rno)
- smarca4a (SWI/SNF related BAF chromatin remodeling complex subunit ATPase 4a): implicated via orthology, IEA based on Smarca4 (Rno)
- slc1a2b (solute carrier family 1 member 2b): implicated via orthology, IEA based on Slc1a2 (Rno)
- fosaa (Fos proto-oncogene, AP-1 transcription factor subunit a): marker via orthology, IEA based on Fos (Rno)
- drd2a (dopamine receptor D2a): implicated via orthology, IEA based on DRD2 (Hsa), Drd2 (Rno); IEA based on DRD2 (Hsa)
- homer2 (homer scaffold protein 2): implicated via orthology, IEA based on Homer2 (Rno)
- gabrd (gamma-aminobutyric acid type A receptor subunit delta): marker via orthology, IEA based on Gabrd (Rno)
- lrrc7 (leucine rich repeat containing 7): implicated via orthology, IEA based on LRRC7 (Hsa)
- oprd1b (opioid receptor, delta 1b): implicated via orthology, IEA based on OPRD1 (Hsa)
- srcin1a (SRC kinase signaling inhibitor 1a): implicated via orthology, IEA based on Srcin1 (Rno)
- trpv1 (transient receptor potential cation channel, subfamily V, member 1): implicated via orthology, IEA based on Trpv1 (Rno)
- tenm3 (teneurin transmembrane protein 3): implicated via orthology, IEA based on TENM3 (Hsa)
- mgll (monoglyceride lipase): marker via orthology, IEA based on Mgll (Rno)
- npy2r (neuropeptide Y receptor Y2): implicated via orthology, IEA based on NPY2R (Hsa)
- col21a1 (collagen, type XXI, alpha 1): implicated via orthology, IEA based on COL21A1 (Hsa)
- prl2 (prolactin 2): marker via orthology, IEA based on PRL (Hsa)
- gabbr1b (gamma-aminobutyric acid type B receptor subunit 1b): implicated via orthology, IEA based on GABBR1 (Hsa)
- chrna3 (cholinergic receptor, nicotinic, alpha 3): implicated via orthology, IEA based on CHRNA3 (Hsa)
- htr2aa (5-hydroxytryptamine receptor 2Aa): implicated via orthology, IEA based on HTR2A (Hsa), Htr2a (Rno)
- gria1a (glutamate ionotropic receptor AMPA type subunit 1a): marker via orthology, IEA based on Gria1 (Rno) | implicated via orthology, IEA based on Gria1 (Rno)
- chrnb3a (cholinergic receptor nicotinic beta 3 subunit a): implicated via orthology, IEA based on CHRNB3 (Hsa)
- tacr3l (tachykinin receptor 3-like): implicated via orthology, IEA based on TACR3 (Hsa)
- slc1a2a (solute carrier family 1 member 2a): implicated via orthology, IEA based on Slc1a2 (Rno)
- comtb (catechol-O-methyltransferase b): implicated via orthology, IEA based on COMT (Hsa)
- smad3b (SMAD family member 3b): implicated via orthology, IEA based on Smad3 (Rno)
- nr3c1 (nuclear receptor subfamily 3, group C, member 1 (glucocorticoid receptor)): marker via orthology, IEA based on Nr3c1 (Rno)
- chrnb3b (cholinergic receptor nicotinic beta 3 subunit b): implicated via orthology, IEA based on CHRNB3 (Hsa)
- fosab (Fos proto-oncogene, AP-1 transcription factor subunit b): marker via orthology, IEA based on Fos (Rno)
- oprl1 (opiate receptor-like 1): implicated via orthology, IEA based on Oprl1 (Rno)
- oxt (oxytocin): marker via orthology, IEA based on Avp (Rno)
- cnr1 (cannabinoid receptor 1): implicated via orthology, IEA based on Cnr1 (Rno)
- bdnf (brain derived neurotrophic factor): implicated via orthology, IEA based on BDNF (Hsa), Bdnf (Rno)
- per2 (period circadian clock 2): implicated via orthology, IEA based on PER2 (Hsa)
- sirt2 (sirtuin 2 (silent mating type information regulation 2, homolog) 2 (S. cerevisiae)): marker via orthology, IEA based on Sirt2 (Rno)
- nsfb (N-ethylmaleimide-sensitive factor b): implicated via orthology, IEA based on NSF (Hsa)
- ankk1 (ankyrin repeat and kinase domain containing 1): implicated via orthology, IEA based on ANKK1 (Hsa)
- tacr3a (tachykinin receptor 3a): implicated via orthology, IEA based on TACR3 (Hsa)
- prmt6 (protein arginine methyltransferase 6): marker via orthology, IEA based on PRMT6 (Hsa)
- cnr2 (cannabinoid receptor 2): implicated via orthology, IEA based on Cnr2 (Rno)
- dagla (diacylglycerol lipase, alpha): marker via orthology, IEA based on Dagla (Rno)
- nsfa (N-ethylmaleimide-sensitive factor a): implicated via orthology, IEA based on NSF (Hsa)
- htr2cl1 (5-hydroxytryptamine (serotonin) receptor 2C, G protein-coupled-like 1): implicated via orthology, IEA based on Htr2c (Rno)
- creb1a (cAMP responsive element binding protein 1a): marker via orthology, IEA based on Creb1 (Rno) | implicated via orthology, IEA based on Creb1 (Rno); IEA based on CREB1 (Hsa), Creb1 (Rno)

Disease: cocaine dependence
A drug dependence that is a psychological dependency on the regular use of cocaine.
Identifier: DOID:9975
Synonyms: cocaine addiction; cocaine dependences
Parent terms: is a Cocaine-Related Disorders; is a drug dependence
